Pathway: spermidine and methylthioadenosine biosynthesis
Species: Saccharomyces cerevisiae
Database: YeastCyc, ConsensusPathDB

Genes (2):
SPE2, SPE3
